# Neto2

Organism: Mus musculus
Source: miEAA, miRTarBase mature

microRNAs (6):
- mmu-miR-149-5p
- mmu-miR-297a-5p
- mmu-miR-30e-5p
- mmu-miR-340-5p
- mmu-miR-362-5p
- mmu-miR-9-5p
